# cell cortex of cell tip

Organism: Aspergillus nidulans FGSC A4
Source: Gene Ontology annotations
Aspect: cellular component
Evidence codes: IBA biological aspect of ancestor; IEA electronic annotation

The region directly beneath the plasma membrane at the cell tip. The cell tip is the region at either end of the longest axis of a cylindrical or elongated cell.

Genes annotated directly (3):
- ANIA_01331 (SUR7/PalI family protein): is active in, IBA
- ANIA_05213 (SUR7/PalI family protein): is active in, IBA
- teaA (protein teaA): is active in, IBA

Genes annotated directly: is active in, IEA (8):
ANIA_00673, myoA, ANIA_00140, pfy1, ANIA_05950, kin1, ANIA_08831, ANIA_07576

Identifier: GO:0051285
Synonyms: cell cortex of cell end
Parent terms: is a cell cortex region; part of cell tip
Child terms with annotated genes: cell cortex of non-growing cell tip (1); cell cortex of growing cell tip (1)
